Organism: Mus musculus
Source: miEAA, NPInter mature

microRNAs (12):
mmu-miR-134-5p mmu-miR-568 mmu-miR-1933-3p mmu-miR-674-3p mmu-miR-742-3p mmu-miR-677-5p mmu-miR-697 mmu-miR-1982-3p mmu-miR-483-3p mmu-miR-194-5p mmu-miR-1193-3p mmu-miR-214-3p

microRNA set: Klc1
